Set: maturation of ssu-rrna
Species: Homo sapiens
Database: Harmonizome dataset GO Biological Process Annotations 2015
Description: Any process involved in the maturation of a precursor Small SubUnit (SSU) ribosomal RNA (rRNA) molecule into a mature SSU-rRNA molecule. (Gene Ontology, GO_0030490)
Link: http://amigo.geneontology.org/amigo/term/GO:0030490
Set type: biological process

Genes (32):
- BYSL (bystin like)
- DCAF13 (DDB1 and CUL4 associated factor 13)
- FCF1 (FCF1 rRNA-processing protein)
- HEATR1 (HEAT repeat containing 1)
- KRR1 (KRR1 small subunit processome component)
- LSM6 (LSM6 homolog, U6 small nuclear RNA and mRNA degradation associated)
- MPHOSPH10 (M-phase phosphoprotein 10)
- NGDN (neuroguidin)
- NOC4L (nucleolar complex associated 4 homolog)
- NOL11 (nucleolar protein 11)
- NOP14 (NOP14 nucleolar protein)
- RPS14 (ribosomal protein S14)
- RPS19 (ribosomal protein S19)
- RPS24 (ribosomal protein S24)
- RPS8 (ribosomal protein S8)
- RRP36 (ribosomal RNA processing 36)
- SRFBP1 (serum response factor binding protein 1)
- TBL3 (transducin beta like 3)
- TSR2 (TSR2 ribosome maturation factor)
- TSR3 (TSR3 ribosome maturation factor)
- UTP14A (UTP14A small subunit processome component)
- UTP14C (UTP14C small subunit processome component)
- UTP15 (UTP15 small subunit processome component)
- UTP18 (UTP18 small subunit processome component)
- UTP20 (UTP20 small subunit processome component)
- UTP23 (UTP23 small subunit processome component)
- UTP25 (UTP25 small subunit processome component)
- UTP3 (UTP3 small subunit processome component)
- UTP4 (UTP4 small subunit processome component)
- UTP6 (UTP6 small subunit processome component)
- WDR3 (WD repeat domain 3)
- WDR46 (WD repeat domain 46)
